# PMC3470785-NIHMS377161-supplement-3.pdf-101-ZBTB5 ZBTB5

Organism: Homo sapiens
Source: Enrichr library Rummagene transcription factors
Set type: gene sets mined from supplementary tables of open-access papers
Resource: https://rummagene.com/

Genes (45):
GPR15LG, IFI30, ADGRE2, UROS, LHB, TP53TG5, CGB7, EIF3A, CDK5R1, WT1, ITGA10, AMD1, SPAG8, CDK2, CGB3, WNT16, CKAP5, CGB8, CGB2, SECISBP2, ZZZ3, TOP1, CD44, CHPF, TRA2A,
ORC4, WDR7, ADGRE5, TM4SF4, CRADD, RAB32, RIPK1, CGB1, PWP1, DZIP1, SDS, CGB5, CCR3, CCDC106, CD28, KRT86, SPINK4, ATOH1, CASKIN2, TMEM53

Study: PMC3470785
